# RP5-886K2.3

Organism: Homo sapiens
Source: miEAA, NPInter mature

microRNAs (27):
- hsa-miR-615-3p
- hsa-miR-330-3p
- hsa-miR-211-3p
- hsa-miR-10b-3p
- hsa-miR-296-3p
- hsa-miR-217-5p
- hsa-miR-371a-3p
- hsa-miR-3139
- hsa-miR-204-3p
- hsa-miR-199b-5p
- hsa-miR-5195-3p
- hsa-miR-542-3p
- hsa-miR-708-3p
- hsa-miR-106a-3p
- hsa-miR-431-5p
- hsa-miR-199a-5p
- hsa-miR-28-3p
- hsa-miR-10a-3p
- hsa-miR-214-5p
- hsa-miR-503-3p
- hsa-miR-1249-3p
- hsa-miR-665
- hsa-miR-145-3p
- hsa-miR-874-3p
- hsa-miR-27b-3p
- hsa-miR-182-3p
- hsa-miR-486-3p
